MEPIPRAZOLE
Homo sapiens, Probes & Drugs

Targets (10):
- OPRM1 (opioid receptor mu 1): biochemical pActivity 4.8
- SLC6A4 (solute carrier family 6 member 4): biochemical pActivity 5.42
- SLC6A3 (solute carrier family 6 member 3): biochemical pActivity 5.09
- DRD1 (dopamine receptor D1): biochemical pActivity 6.23
- ADRA2A (adrenoceptor alpha 2A): biochemical pActivity 5.34
- CHRM1 (cholinergic receptor muscarinic 1): cellular pActivity 4.58
- ADRA1A (adrenoceptor alpha 1A): cellular pActivity 6.37
- DRD3 (dopamine receptor D3): biochemical pActivity 7.45
- KCNH2 (potassium voltage-gated channel subfamily H member 2): biochemical pActivity 5.57
- HTR1A (5-hydroxytryptamine receptor 1A): biochemical pActivity 8.52
